Organism: Mus musculus
Source: Gene Ontology annotations
Aspect: biological process
Evidence codes: IDA direct assay; IMP mutant phenotype; ISO sequence orthology; ISS sequence or structural similarity

Genes annotated directly (4):
- Cited1 (Cbp/p300-interacting transactivator with Glu/Asp-rich carboxy-terminal domain 1): involved in, ISO
- Ctnnb1 (catenin beta 1): acts upstream of or within, IDA PMID:17537789
- Sall1 (spalt like transcription factor 1): acts upstream of or within, IMP (negatively regulates mesenchymal to epithelial transition involved in metanephros morphogenesis) PMID:24550112
- Stat1 (signal transducer and activator of transcription 1): involved in, ISS

GO term: negative regulation of mesenchymal to epithelial transition involved in metanephros morphogenesis
Any process that decreases the rate, frequency or extent of the transition where a mesenchymal cell establishes apical/basolateral polarity,forms intercellular adhesive junctions, synthesizes basement membrane components and becomes an epithelial cell that will contribute to the shaping of the metanephros.
Identifier: GO:0003340
Parent terms: is a regulation of mesenchymal to epithelial transition involved in metanephros morphogenesis; is a negative regulation of epithelial cell differentiation involved in kidney development
Regulates: negatively regulates mesenchymal to epithelial transition involved in metanephros morphogenesis
